Organism: Saccharomyces cerevisiae S288C
Source: Saccharomyces Genome Database phenotype annotations

Genes whose perturbation gives this phenotype (2):
- LTV1 (ribosome biogenesis protein LTV1): null, classical genetics PMID:15611164
- YAR1 (Yar1p): null, classical genetics PMID:15611164

Phenotype: hyperosmotic stress resistance: increased (D-glucitol)
Parent terms: is a hyperosmotic stress resistance: increased
